# protein localization to eisosome filament

Organism: Saccharomyces cerevisiae S288C
Source: Gene Ontology annotations
Aspect: biological process
Evidence codes: IMP mutant phenotype

A process in which a protein is transported to, and/or maintained in, a specific location in a eisosome filament (also called linear eisosome), a filamentous cortical structure formed, in S. pombe, by the eisosome component Pil1.

Genes annotated directly (3):
- PIL1 (lipid-binding protein PIL1): involved in, IMP (has input XRN1) PMID:25811606
- SUR7 (Sur7p): involved in, IMP (has input XRN1) PMID:25811606
- YGR130C (uncharacterized protein): involved in, IMP (part of cellular response to glucose starvation; has input MUP1) PMID:33443082

Identifier: GO:0097446
Synonyms: protein localization to linear eisosome
Parent terms: is a protein localization to cytoskeleton; is a protein localization to cell cortex
